microRNA set: AC011284.3
Species: Homo sapiens
Database: miEAA, NPInter mature

microRNAs (4):
- hsa-miR-188-3p
- hsa-miR-433-3p
- hsa-miR-532-3p
- hsa-miR-6866-3p
